Gene list: RACTOPAMINE
Species: Homo sapiens
Database: Harmonizome dataset DGIdb Drug Targets 2026
Description: A diastereoisomeric mixture of approximately equal amounts of all four possible diastereoisomers of 4-(1-hydroxy-2-{[4-(4-hydroxyphenyl)butan-2-yl]amino}ethyl)phenol. A beta-adrenergic agonist, it is used (generally as the hydrochloride salt) as a feed additive for use in pigs and other livestock to promote protein deposition, resulting in leaner meat. The R,R diastereoisomer, butopamine, is responsible for most of the leanness-enhancing effects. While use of ractopamine has been banned in over 120 countries including throughout the EU, in the US it used in an estimated 80% of all beef, pork and turkey production. (Chemical Entities of Biological Interest Ontology, CHEBI_82644)
Link: https://dgidb.org/results?searchType=drug&searchTerms=RACTOPAMINE
Set type: drug
Association: protein-drug associations by data aggregation and curation
Measurement: association by data aggregation

Genes (1):
ADRB2
